Organism: Gallus gallus
Source: miEAA, miRBase Cluster precursor

microRNAs (2):
- gga-mir-1574
- gga-mir-204-2

microRNA set: chr10 5628304 5628677
